# DPRX (divergent-paired related homeobox)

Organism: Homo sapiens
Source: ChEA3 tissue library, lung
Content: genes co-expressed with the factor in samples of this tissue

Co-expressed genes (300):
KRTAP2-5P, SRIP2, RPL29P32, KRTAP3-2, RP11-72M10.5, AC073135.3, CYCSP22, AC016991.1, RP11-472G23.3, RP11-447E20.1, CTD-2045M21.1, CCL17, AC011742.5, RP11-370B6.1, OR6C76, PPP2R2DP1, KRTAP3-1, IGLV3-17, RPL35AP35, DEFB4B, OPN1MW2, IGHV3-75, RP5-827A12.2, SLC22A1, CCL22,
FRG2FP, IL23A, RP5-908D6.1, KRT40, RP11-548K12.8, RP11-50D9.4, CD14, RP11-72B4.2, AC074375.1, CTB-23I7.1, SDS, RP11-432M8.15, AC006262.11, ELOCP28, PPIL1P1, DSTNP5, XXBAC-BPG541D20.6, FCGR2B, DYNLT4, KRTAP22-1, SLC25A19, FUCA1P1, FTH1P25, RP11-163O19.10, PMCH,
RNASE6, MMP9, DEFB4A, NHP2P2, OR2T27, HBA2, CTD-3093M3.1, VMO1, RP11-12A20.10, COL11A2P1, SPINT3, LRRC25, CD86, GS1-388B5.1, RPL23AP80, HSPA7, PI3, AC097463.1, CFAP144, CTC-550B14.10, RP11-443B9.1, MTCYBP10, MRPL42P3, RP11-190A12.7, RP11-432I13.5,
KRTAP4-6, PAGE4, TRBV21OR9-2, FAM90A3, TIFAB, HSPD1P10, AC092601.1, RP11-484M3.5, DPPA3P2, KRT36, CXCL1, RP11-404P21.9, FGFR3P1, CEND1P1, GU182352.6, RP11-113C12.8, LRG1, RP11-1113L8.7, LSM3P2, RP11-408I18.9, IGKV2D-29, RP11-57C19.6, RP11-38G5.3, TMSB4XP3, RP11-76H14.5,
GU182360.3, RP5-965K10.3, DUOXA2, IL4I1, RP1-8B22.2, CD300C, MEIKIN, SPMIP6, ERHP2, UBL5P3, CFAP276, CYSTM1, RP11-696N14.3, CATSPERD, MUCL1, RP11-397E7.4, RP13-34L8.8, CCL3L3, RPL18AP17, ZYXP1, TRAJ36, CD300A, RP11-11N6.1, TBL1Y, IGKV2D-38,
RP1-43O17.1, SUMO2P13, RP1-202I21.3, CD180, PRR13P4, PTTG2, RP11-481A20.8, RAMP2, RP11-15E1.4, RP11-82O2.2, MTHFD2P5, C22orf15, CTD-3057O21.1, PIEZO1P1, CLDN3, DEFB136, RPS15AP34, RP11-357J22.1, CST9LP1, RP11-249C24.12, TUBA4B, KRTAP4-16, CRLF2, RP4-657M3.2, CD1D,
MTHFD2P2, PLA2G7, SIGLEC9, EPPIN-WFDC6, UBE2V1P3, ACTBL2, BIK, CTD-2046J7.1, HMGB3P19, LL0XNC01-220B11.1, RP11-507D14.4, MRPS6P4, XTBD1P3, CFAP95, CYP4F36P, ENOX1, NANOGP8, AKAP14, RP5-1193P9.4, ZDHHC20P3, FAM27E4, CTD-2008P7.7, RP11-642E20.2, PYY3, CTD-2526A2.5,
FTH1P5, RP1-3E10.2, RP11-1292F20.1, LGALS13, SLAMF9, IGKV2OR22-3, LRTM1, RP5-964H19.4, FTH1, RP11-157E21.2, RPL12P48, RP11-552J9.13, RP11-508N22.11, AC073465.2, RP11-129I12.3, DEFB108A, RP11-130N24.2, CRPP1, SMARCE1P4, SEPTIN14P24, OR8I4P, LRRC74A, RP11-810F22.1, RP4-673D20.5, DYDC2,
RP11-630H24.4, ELOCP23, OTOL1, LKAAEAR1, BOD1P2, RP11-408E5.8, RAB42, RP11-529O20.2, RP11-536C10.22, RP1-81D8.6, CTD-2526L21.2, CTD-2526A2.6, MED15P3, GS1-388B5.6, FTH1P2, RP11-325K19.6, OR7G15P, RP11-474O21.2, AL133475.1, HLA-S, RALA, KRTAP19-10P, AP000457.2, CNN3P1, DEFA11P,
RPSAP47, RP11-363E6.1, AC009491.2, RP11-344N17.13, RP11-451J24.1, RP3-357I16.1, CLEC3B, TSPY18P, TSPY19P, IGLV3-15, IGLVIV-66-1, MTCYBP6, RNASET2, RP11-313I2.6, RP11-147B8.2, AC006366.3, RPL7AP13, RP11-390C19.1, RP11-586K12.5, RP11-492L8.1, RP4-655L22.5, AC010086.5, RP1-66C13.1, RP11-485B17.3, RP11-281H11.2,
RP5-1114G22.1, DDIT3, CUX2P1, RP11-733D4.2, OR10G5P, RP11-578F21.4, ELOCP14, ELOCP7, RP11-397A15.4, RP11-18O11.1, RP5-1014O16.9, PNPLA4P1, AL162426.1, RP11-450H5.3, IGHVIII-5-1, MRPS18BP1, RP11-483E23.12, RP11-536P16.11, RP11-359P18.8, RP1-37N7.7, TSPY16P, RP5-930J4.5, AC005042.1, AC006499.9, AC008622.1,
AC008641.1, AC011380.1, AC012363.1, AC015818.6, AC016734.1, AC018902.1, AC022210.1, AC026449.1, AC055866.1, AC063956.1, AC063956.2, AC069499.1, AC073130.2, AC104581.1, AC105009.1, AL049872.1, AL135842.1, AL138751.1, AL158839.1, AL356135.1, AP001888.1, CH17-184J24.2, CH17-184J24.3, CH17-184J24.4, CH17-220P3.1
